acrania
Mus musculus, Mouse Genome Informatics, Mammalian Phenotype annotations of single-gene genotypes

complete or partial absence of a skull; usually associated with anencephaly

Identifier: MP:0003104
Parent terms: is a abnormal cranium morphology

Genes whose perturbation gives this phenotype (13):
- Alx1 (ALX homeobox 1): Alx1<tm1Crm>/Alx1<tm1Crm> PMID:8673125
- Apc (APC, WNT signaling pathway regulator): Apc<Min>/Apc<tm1Tno> PMID:20084116; Apc<tm1.1Tno>/Apc<tm1Tno> PMID:20084116
- Foxh1 (forkhead box H1): Foxh1<b2b2662Clo>/Foxh1<b2b2662Clo>
- Frem2 (Fras1 related extracellular matrix protein 2): Frem2<my>/Frem2<my> PMID:8055142
- Hhat (hedgehog acyltransferase): Hhat<Tg(TFAP2A-cre)1Will>/Hhat<Tg(TFAP2A-cre)1Will> PMID:23055936
- Hic1 (hypermethylated in cancer 1): Hic1<tm1Sbb>/Hic1<tm1Sbb> PMID:10655551
- Lmo4 (LIM domain only 4): Lmo4<tm1Thr>/Lmo4<tm2Thr> PMID:14966285; Lmo4<tm1Gan>/Lmo4<tm1Gan> PMID:19913004
- Marcks (myristoylated alanine rich protein kinase C substrate): Marcks<tm1Pjb>/Marcks<tm1Pjb> PMID:8922669
- Myo10 (myosin X): Myo10<m1J>/Myo10<m1J> PMID:29229982
- Scube1 (signal peptide, CUB domain, EGF-like 1): Scube1<tm1Rbya>/Scube1<tm1Rbya> PMID:18303018
- Tcof1 (treacle ribosome biogenesis factor 1): Tcof1<tm1Mjd>/Tcof1<+> PMID:10888597
- Tfap2a (transcription factor AP-2, alpha): Tfap2a<tm1Jae>/Tfap2a<tm1Jae> PMID:8622765
- Tmem161b (transmembrane protein 161B): Tmem161b<em3Jgg>/Tmem161b<em3Jgg> PMID:36669109
